Disease: Leber congenital amaurosis 9
Species: Mus musculus
Database: Rat Genome Database disease ontology annotations
Description: A Leber congenital amaurosis that has material basis in mutation in the NMNAT1 gene on chromosome 1p36.
Identifier: DOID:0110005
Synonyms: amaurosis congenita of Leber, type 9; LCA9; Leber congenital amaurosis, type 9
Parent terms: is a autosomal recessive disease; is a Leber congenital amaurosis
Evidence codes: IAGP association of genotype and phenotype; ISO sequence orthology

Genes annotated directly (1):
- Nmnat1 (nicotinamide nucleotide adenylyltransferase 1): IAGP from MouseDO; ISO from CTD; ISO from OMIM; 1 more
